# Diamond-Blackfan anemia 20

Organism: Mus musculus
Source: Alliance of Genome Resources disease annotations
Evidence codes: IEA electronic annotation

A Diamond-Blackfan anemia that has material basis in heterozygous mutation in the RPS15A gene on chromosome 16p12.3.

Associated genes (1):
- Rps15a (ribosomal protein S15A): implicated via orthology, IEA based on RPS15A (Hsa)

Identifier: DOID:0111891
Synonyms: DBA20; RPS15A-related Diamond-Blackfan anemia
Parent terms: is a autosomal dominant disease; is a Diamond-Blackfan anemia
